Organism: Macaca mulatta
Source: Gene Ontology annotations
Aspect: biological process
Evidence codes: IEA electronic annotation

Genes annotated directly (2):
- SNCA (synuclein alpha): involved in, IEA
- THBS1 (thrombospondin 1): involved in, IEA

Further genes annotated to more specific terms (3):
- FBP1 (fructose-bisphosphatase 1)
- KCNA1 (potassium voltage-gated channel subfamily A member 1)
- SLC41A1 (solute carrier family 41 member 1)

GO term: response to magnesium ion
Any process that results in a change in state or activity of a cell or an organism (in terms of movement, secretion, enzyme production, gene expression, etc.) as a result of a magnesium ion stimulus.
Identifier: GO:0032026
Parent terms: is a response to metal ion
Child terms with annotated genes: cellular response to magnesium ion (3)
